Transcription factor: ZNF497 (zinc finger protein 497)
Species: Homo sapiens
Database: ChEA3 tissue library, prostate
Content: genes co-expressed with the factor in samples of this tissue

Co-expressed genes (300):
GCDH, SLC46A1, HSD17B1, TM7SF2, EPN3, TRPM2, APEH, DNAJC30, RNF187, PYCR3, SOX12, MGMT, METRN, LIPT2, PIGX, SEZ6L2, ALKBH7, FRG1FP, MARCHF9, FOXP3, MIEN1, MED16, NOP9, SIL1, OAZ1,
FAM86C2P, PECR, LIN7B, C1orf35, ALKBH4, MMAB, ZC2HC1C, TKFC, CISD3, JMJD8, ANKRD16, PRPF6, NKPD1, FIBP, PIGM, ZNF771, SLC39A4, SNRNP48, DNASE2, USP27X, IRF2BPL, MED29, RP11-259G18.1, TIMM8B, RPS26,
RITA1, RPL36, RPL13A, MPV17L2, RTL10, RPL13, HOXC9, TRMT2A, PGP, ANAPC7, NR2C2AP, STK16, FAHD1, DBIL5P, P2RY11, THAP7, TIMM13, ST13P2, EMC10, RP11-744K17.8, NDUFS6, TLCD1, TIMM29, PRMT7, VHL,
SPOUT1, DALRD3, GFER, CTU1, FDX2, CTC-260F20.3, GGTA2P, TMEM223, DGCR6, FUZ, SMDT1, COPS6, HOGA1, KHK, GINS2, AC007192.4, RPF2, SLC7A9, DEGS2, PPP1R27, B3GNT4, GCC1, RMND5B, TTC36, RP11-1081M5.3,
ZFPM1, ZNF414, LRPAP1, CTD-2192J16.22, FRG1CP, JMJD4, SLC37A4, HADHA, ENOX2, DNAJB12, DHRS7B, ECE2, SRP72, GP1BB, TIMM22, GSTZ1, DGAT1, RPL12P12, STAG3L4, ECI1, UQCC3, MATCAP1, LDHD, NPRL2, SUPT4H1,
CCDC34, LRRC47, ABC13-47488600E17.1, SFXN4, SLC49A3, BRICD5, RP11-29H23.5, SRD5A3, DCAF11, ESS2, MGC2752, POLR3K, MRPS11, RPL23AP57, ANKRD20A17P, PTCD1, RP11-356M20.2, RP11-48B14.1, RP11-36C20.1, SPDYE7P, SH2D7, PTGDR2, CCDC74BP1, OR7E14P, VPS35L,
AC009950.1, RP11-542C16.2, RPL35A, TUFM, BP-2189O9.2, NTMT1, MEA1, YWHAEP1, NSUN5, SHC1P2, RP11-130L8.3, MESD, WDR55, RP11-345J4.5, CHCHD5, U47924.6, RSPH9, NLE1, CENPBD2P, MCAT, RPL12P42, RP11-315D16.2, SRPK2P1, SUN3, HDDC3,
RP11-23E10.4, CEP104, HMGB1P5, SRSF8, RPL12P27, QTGAL, ST13P15, DND1, SLC5A2, RP11-692M12.5, RP11-290O12.1, HMGB1P1, RAD9A, PHKG1, MXD3, RP11-734E19.1, EME1, C17orf67, KBTBD6, NENF, PURA, POLR2L, PPP2R2A, RNASEK-C17orf49, YBX1P1,
NPM1P4, FGFBP3, ITPK1, CIAO3, RPL23AP38, RPL12P13, DMAC1, FAM78A, PTRH1, MRGBP, LRFN1, HS3ST1, ZNF428, RPL23AP31, TIMM50, GBP1P1, MPI, TMEM239, ZNF689, ELOB, ZNRD2, RP4-785G19.2, FUT2BP, CABP7, RP11-983G14.3,
CMB9-22P13.1, NAIF1, GBA1LP, RNPEPL1, UBE2D4, RPL5P9, POC1A, RPS8P10, PDILT, SIX3, PPP1R14D, COG8, SLC25A17, CNP, XXYLT1, MLST8, CCDC137, WDR83, RP11-10G12.2, FAM133DP, FBXL15, CIMIP2A, LSMEM2, BAIAP3, HDDC2,
IFT122, LL0XNC01-131B10.2, APRT, NR1I3, AD000671.6, AC004953.1, RP11-820K3.2, GS1-309P15.4, THOC2, PEX7, RPL21P122, LRP3, RP4-583P15.15, FOXH1, DNAJC17, TYSND1, PHF20, RP11-209M4.1, SNRNP25, ZNF764, GAGE1, APOOL, CTC-484M2.1, EMILIN3, RP11-93O17.2,
CSTL1, C11orf71, TRUB2, RP1-296G17.3, FAH, P3H4, LRRC8E, ISG20L2, LYPD4, RP11-480O10.2, MTND4P30, IMP4, VPS33B, SLC25A11, POLR2E, SLA2, ATG4D, FAM86EP, ALG6, RPL13AP3, CCDC174, CCAR1, BNIP3P1, FAM110A, CTC-479C5.12
